sialuria
Homo sapiens, DISEASES (Jensen lab), knowledge channel; confidence from 1 to 5

A lysosomal storage disease characterized by increased sialic acid in the urine.

Identifier: DOID:3659
Synonyms: Finnish Type Sialuria; Finnish type sialurias; NSD; Salla Disease; SD; Sialic Acid Storage Disease
Parent terms: is a Lysosomal Storage Diseases, Nervous System

Genes annotated directly (1):
- GNE (glucosamine (UDP-N-acetyl)-2-epimerase/N-acetylmannosamine kinase): confidence 5, MedlinePlus
